Gene set: Tumors of Adrenal Cortex
Species: Homo sapiens
Database: Enrichr library DisGeNET
Set type: genes associated with a disease
Resource: https://www.disgenet.org

Genes (50):
CORO7, TP53, SHH, GNAS, AKR1B1, NR5A1, HTR7, PINK1, MC2R, CCND2, BUB1B, CDK2, DDX5, AKR1B10, PCLAF, NR0B1, GNAI2, CHEK2, POMC, RASSF1, POLD3, CYP21A2, CDKN1C, CCN3, PRKAR1A,
PPARG, KCNQ1OT1, ESRRA, BMP2, NF1, GIP, CDK4, IGF2, VEGFA, GHR, MDM2, TOP2A, ANXA6, CYP19A1, TCF21, BMP5, WIF1, THBS1, CDK3, DLGAP5, GATAD2B, TKT, GH1, APC, KHDRBS1
